Transcription factor: HDAC8 (histone deacetylase 8) (part 2 of 2)
Species: Homo sapiens
Database: TFLink, small- and large-scale evidence

Targets, continued:
SLC25A16, CCAR1, BAG3, PRKAB2, ZNF75A, ZFR, ACTR5, NKAIN4, FDXR, AKAP8, SLC5A3, RFFL, CCDC22, CEP104, LRRK1, USP54, BOP1, SPO11, TNFRSF10B, COPZ1, TSSK3, PDZD8, UBR2, DNA2, MTX1,
CIB2, DYNLRB2, ZNF626, SNX17, MAMDC4, RBM12B, ANGPTL6, PTDSS1, SYCE2, SLC30A4, FBXO8, C8orf82, RPS21, TRIM63, TPCN2, MYBPHL, DBNDD1, EIPR1, NOL8, GOLPH3, AHI1, ITPKA, UBR1, NSD3, CCDC125,
PRKAG2, DLG4, TRAPPC6A, B3GNT4, USP35, ABCD3, POU2F1, ADPRS, DGCR6L, BCDIN3D, ACP2, EFHD2, TM9SF1, KDELR3, TRPM7, L2HGDH, MGST2, PSMD11, SNAI3, SH2D3C, FBXW11, ZNF318, NSMCE1, SLC2A8, CPNE5,
TKFC, FASTKD1, TMEM52, KLHL22, ARFIP1, SYDE2, NUMBL, GCA, CAB39, RELT, C8orf44, PITPNM1, WDR25, PCDH9, ABLIM3, ZNF280A, TBC1D14, SLC7A6, C5AR2, CDC26, MRPL21, IL20, PPP2R5C, BCL6B, QTRT1,
ZNF324B, SLC22A4, P4HB, PTTG1IP, SMPD2, MEF2B, DOP1A, THOP1, PLPPR3, BAHCC1, RBM48, RRM2B, MRPS25, LGALS3BP, DDX42, ACP5, RYBP, TSSK6, RABEP2, USP6NL, VWA1, LMTK3, ELOB, TRAM1, STIM1,
ORC6, USP42, GABPB1, SBNO1, PFDN6, RBCK1, DUSP1, ZNF438, TALDO1, DNAJB1, COX5A, HRCT1, VPS50, ZSCAN31, FAAP24, KIF1B, TENT4B, GK, DHX29, METAP2, ZNFX1, VPS9D1, DCAF5, CANX, PDE7A,
MCM4, KPNB1, HCCS, KCNN4, PLD6, HEXIM1, NFIL3, USP34, RWDD2B, BRICD5, EID1, PPFIA4, TMEM231, TMEM126A, DBF4B, UBE2N, AIMP2, ATG13, FASN, TGFBRAP1, KPNA1, ZNF441, GAN, NDUFA2, FBXL4,
MSLNL, NAIF1, C6orf136, PPP6C, ZNF18, ZBTB4, DAND5, EZR, HNRNPC, SLC19A2, KIFC1, TRPT1, HSPG2, GDE1, ZNF391, UAP1L1, ACAD10, ANAPC7, KIAA0513, AQP11, PPIA, HDAC4, H2BC26, SMG9, TYW2,
USP28, ZNF326, IMPA2, SPN, ZDHHC6, FAM3C, NDC1, THRB, SASS6, DCTD, DNASE2, MOB3A, ISG20L2, ACTMAP, ASAP2, PUSL1, TTC21A, SEC22C, SUMO3, XPO4, DNAJB9, MTERF3, TBCD, SPIDR, UVRAG,
DIP2A, NPPB, VEZF1, GP6, OGFOD2, PLEKHH1, CDCA2, HEMK1, RPL14, PROCA1, DHX8, ERCC1, PPP4R3B, SUSD3, DDX55, CLDN15, SP8, XRRA1, RAP1B, RER1, KIAA0825, DDX51, GRK5, GFUS, YTHDF1,
TM2D2, PDLIM7, IPO7, RMND5B, NUP205, PDSS2, MNT, NDUFAF6, GAB1, NRGN, PPOX, SH3BP5L, LY6E, EIF4EBP3, PDCD7, ILKAP, TM7SF3, ZNF215, DHFR, DRAM1, RIF1, TPM1, PIEZO1, RFC1, PXMP4,
TGFB2, ZNF300, ENY2, SPAST, TOPORS, TAF1B, MTIF2, OSBPL8, RBBP5, EPM2AIP1, ENDOV, ARL2, MFRP, SMC3, MTF1, TUBB6, KRTDAP, ADI1, WDR74, SLC39A4, SGK3, SYNGR4, ACTN4, CDC42, SDHC,
CTHRC1, STOX1, NKAPD1, NUP85, ZNF79, TNFRSF18, TINF2, ZNF620, H2AC1, HEMK2, BICD2, RPL36AL, INTS1, ATG3, COG7, PICALM, UGP2, PIH1D1, ZNF843, GPATCH8, POMT2, AHCTF1, SMIM7, SLC9A6, GLIPR2,
NUP62, COG6, ATG12, TIMM17A, TBR1, LMOD1, U2AF2, ASB13, RPS10-NUDT3, DNTTIP1, DDB1, EPPK1, DDX3X, EPS15, LARS1, ZNF7, BAG4, TMPO, ZNF335, RTN3, WDR27, SGTA, TMEM41B, LRRC23, MAP3K7,
CARD9, STX11, RUNX3, TMEM79, DDX56, SUMF2, GRIFIN, PSMD3, UBE2J2, AKT2, ADAP2, CCNJ, REM1, ACKR2, TRMT10C, GNL2, STK10, VILL, ETF1, YIPF2, GALT, IDH3A, PIN1, FGF17, BRPF3,
PGGHG, SRRD, GSDMA, THAP1, MTSS2, VRK1, ATOX1, BORCS8, RBM5, C8orf58, PPM1J, RAB1B, RTP3, PPM1L, FBXL13, STX17, XKR9, MFSD2B, KMT5A, EIF5B, RPS20, WDR4, ZMYM4, TNNI3, TAGLN2,
MBD4, PRKDC, PPCS, PPP3CC, CAMLG, H2AC21, EGR1, KAT7, MAST1, WDR1, EEIG2, FNDC8, AHSA2P, TTLL7, ABCG1, SUGP2, MBLAC1, GPT2, SNRNP70, DHCR7, TBCC, STIM2, CLIC4, PLPBP, CRELD1,
DARS1, RAP1GAP, AIF1L, MAK, PMPCB, SETD4, RBM33, PIBF1, RASL10B, TMEM201, DNMT3A, ATP2B1, RPS6KA5, DNAJC28, SLC20A1, CCDC82, CEP89, CUL9, SRRM2, SNRNP200, MCFD2, GSC2, CREG1, FBXW7, ABCB10,
PDK1, UBE3B, JOSD2, TRAF4, MRPL52, NFX1, RNF138, ACAD9, ZBTB12, ESAM, FLOT2, CYB5R4, LSM10, ATP6V0D1, MCRIP1, POLR3K, CFAP57, ALKBH4, DMGDH, FHOD1, PDCD2L, RBM14, VDAC1, PDCD5, CYBRD1,
SEPTIN2, MXD3, UBFD1, VPS13C, ARPC1A, PLEC, HNRNPL, ASAP3, ACADVL, ARK2N, NOP58, SPTY2D1, RTN4, SKIDA1, UBE2R2, OGT, THSD8, RPL3L, SLC18B1, SNAP29, ZNF512, PCDH1, PRKN, EBAG9, ZNF10,
ABCA3, RNF167, SERTAD3, SIPA1L3, TEX30, CNOT8, HJURP, PTPN7, ARL6IP6, ARMH4, FAM120A, MPRIP, TLR6, FKBP15, CCDC43, UBE2G2, SMAD3, ACBD3, NAA50, ATG5, INSIG1, SNRPD2, RHOBTB3, ZNF503, DCAF17,
AKAP9, NEU1, GNG10, DPF1, ABHD3, ZNF77, ERBIN, MRTFB, LETM1, NEURL3, LRRC25, NUDCD1, GLT8D1, CRIPAK, LRRC8B, COX6A1, CLIP2, VMP1, CSNK1G2, FAM168B, TPBGL, CTDSP1, B3GNT8, RRP15, SSPOP,
GNAI3, KMT2D, STK4, DAPK2, NOXA1, KYAT3, CIPC, RABAC1, LRP12, GON4L, PYY, CDC42SE1, ADAM9, TNXB, MADD, CNTD1, SPATA24, CRABP2, TMEM115, H2AX, C20orf202, UIMC1, CUTA, KMT2A, TMEM183A,
MRPL33, CHCHD2, PRR29, WDR24, CAPG, LNP1, HDIP1, ERI3, UBE2K, SNX8, HS2ST1, NXPH3, CDH15, ZNF394, FAN1, PRRC2B, RAD51, CCDC85B, RNF182, EDC3, PRKD2, VPS13D, PRPF40B, CHML, LTBP1,
ZKSCAN1, CMTM4, CLASP2, FOXP4, CDC16, PHKG2, GMEB1, TOB2, CCDC134, PHTF1, RAB27A, OXLD1, LDLRAP1, NDFIP1, CCDC124, THBS3, SMCR8, PHF19, ESS2, RGS5, BMS1, LCLAT1, SNRPE, TMEM80, SPEG,
YARS1, TTPAL, OPA1, EFNA3, DCAF13, DNAJB14, DYNLT1, DUSP28, ZNF580, HGH1, MCAT, COL8A2, TRAP1, SRSF3, THOC6, ZNF260, MRPL16, PRKD3, GAMT, ZZZ3, PPP1R14A, ATP6V1A, ZNF622, ANKZF1, RMP64,
SLX4IP, GTPBP3, ATP6V1G1, SLC25A24, POLG2, C18orf32, EMG1, POLR2L, LRRC42, CPSF6, ECE1, CHSY1, KATNB1, SULT6B1, PINK1, MTMR10, PHF20L1, SLC7A5, TBC1D22B, TMEM14B, BST2, PPRC1, KDM1A, DSCR8, CAMKMT,
ELK4, WDR59, KCTD19, RPS9, ACVRL1, TMTC3, EIF1AD, RPL27, RSPH14, FURIN, HAUS4, GLI1, LNX2, CELSR3, CCDC150, POLR3E, KBTBD4, PAPSS1, HMGB1, PPP2R5A, CEP43, USHBP1, SAP30BP, PIGC, COMTD1,
TCF12, DXO, ZDHHC18, WNT2B, SLC34A1, CCNE2, WDR46, SLC25A35, TOP6BL, LHX3, RAB4A, ZBTB33, TOX4, CA7, EFNA2, ITGA2B, UBAP1, ZNF282, WDR76, MRPS27, NUP133, PRMT2, HLCS, ZCWPW1, REX1BD,
ZNF524, BLCAP, PLEKHF2, TRNAU1AP, CCP110, CXXC5, REXO2, CLCC1, ANKRD52, PAAF1, IFT122, SYP, CDC73, CPXM2, TUBA4A, CLCN7, GAREM2, ARL2BP, NFE2L1, ZNF621, MAJIN, ZNF473, TSC2, ZNF496, NUP54,
DPH6, UMAD1, STK38L, PRSS16, HSPA5, TMEM185B, PIP4K2A, VARS2, ACSL3, WAS, TSG101, NCKAP1, NCOA7, ADAM17, NT5M, ZNF561, S100A6, KCNC3, RNF166, GMPPA, LRPPRC, UQCC2, AK4, SP4, SNX1,
USP14, EMSY, TCIRG1, SDF2L1, PHGDH, TOMM7, NR2C2, DIO1, KCNK5, COG2, KCTD5, SAYSD1, CHAF1A, VPS28, ADRA2B, MRPS15, GALNT10, RPL19, MED25, KBTBD3, TMED5, TMEM278, HIVEP3, H2BC1, HDAC11,
KCNN1, KDF1, SIRT1, PROCR, CNDP2, SPATA20, RPL7L1, LCTL, PHIP, CHD4, SUPT6H, VAV2, ZNF619, DNAJC7, DBP, FIBP, LRRC14, PEAK3, NCBP1, IARS1, CCSER2, CRAT, CHID1, CEACAM16, SGK2,
DGAT1, GPSM3, TIMM50, HDAC8, MYL12A, IER2, ZNF697, ARMC9, PADI2, ZFAT, C9orf85, HSPBP1, ZNF670, IDH3G, TOR3A, ARHGAP1, NEK11, HIPK2, SYNJ2, UBA5, WASF1, CDK2AP2, NPAT, FAM222B, PALM3,
TBXAS1, LRSAM1, FASTKD4, PLAU, XRCC3, ZFYVE9, KLHL11, ADISSP, SYT12, TMEM144, ZNF34, SRSF7, DDIT3, EXOC2, C21orf58, MPDU1, NOP14, RILP, CYB561, MRPL39, PLPP6, TP53, THYN1, RBM15, CIMIP2C,
CDK2, MARK4, GLO1, ZNF33B, ANXA4, SLC25A28, POLE, DAGLA, EFR3A, NLRP1, ZAR1L, AOC1, PTP4A3, METRNL, TEX14, KAT14, STAP2, XRCC2, ZSCAN21, VSIR, CFAP36, CALR3, MEF2D, PRPSAP1, HPS6,
DNAAF11, HMCES, CDC6, MKNK2, SPOUT1, TMEM258, MLKL, RRAS, UFD1, PCID2, NEK4, ANKRA2, SCRT1, RELA, VPS52, HDAC3, ADAMTS4, ADNP, ZMYND8, HP1BP3, TENT5A, SP7, DECR1, EML4, RNASEH2A,
GRK2, NSD2, MRPS34, MRPS2, APBB2, NUP153, SRP9, PSMB6, DYNC1I2, SHB, PPAT, AUNIP, PSAT1, TM4SF19, WFIKKN2, CDC27, ZNF770, TCERG1, USF1, ANKRD13B, TRMT112, DCP2, MYL12B, UVSSA, THAP3,
MGAT5B, TMEM138, BAHD1, INPPL1, C5orf22, P4HTM, CDK5RAP2, MOB4, PGAM5, ZNF26, SUGCT, CYTH1, EID2B, ADRM1, PRPF6, EFR3B, TPI1, DDHD1, PEX10, CAT, NME1, KMT2B, MRPL32, NHLRC2, TXNDC5,
H3C1, HSPA9, MRC2, ARPC4-TTLL3, NAGA, CCDC83, AKAP1, AIFM3, RBM12, CHMP1B, TMEM97, DCUN1D4, RHCE, CBFA2T2, MICOS13, NPAS4, AGPS, RWDD2A, HES1, CCND2, PPP1R16A, GCFC2, SLC25A12, SREBF1, TMEM25,
EEF2K, INPP5J, CNTRL, MSH2, AAMP, HEXIM2, SRCIN1, PYGM, TCF25, MMP15, GGH, DDX39B, NPL, SARS2, RPS29, LRP6, UCHL5, ASL, VASN, ESYT1, BIRC3, ABCF3, CFAP418, IGLJ7, HES4,
AKT1, KDM6B, USP22, ABCA5, INO80B, TMED1, ROPN1L, CSNK1D, TEDC2, PKN1, SMIM12, ZRANB3, NET1, PSMD13, SARAF, FGD6, TNNC2, ZC3H7A, THBD, MTG2, MOB1B, ZER1, MOCS1, ARIH1, NSG2,
PAXIP1, TMEM234, QRFP, CLPX, CGRRF1, EYA3, RRP1B, DUS1L, ARMC3, INO80, TFCP2, ITCH, RAB10, OPLAH, EIF4A2, PTPMT1, KMT2E, PHF1, SACM1L, BLTP2, IFTAP, CD151, KRT19, GID8, IRF1,
PRR35, OSBPL6, H2AZ2, TGIF2, GBA1, PDAP1, CHURC1-FNTB, PARP12, PLLP, DBF4, HSPBAP1, TMC7, PHKB, MAK16, FKBP14, MAD2L1BP, DEPDC5, NIPSNAP3B, RCHY1, FSD1, PRELID3B, GNAQ, RLN3, EMP3, BANF1,
PHF13, WDR37, STMP1, FASTK, PRMT7, CEBPZOS, TMEM259, TMEM59, TMEM242, DHRS12, FANCC, SPRED1, FAM162A, DYNLT2, PDS5B, CEP131, B4GALT7, MDH1, TMEM120A, NR1H2, MRTO4, IKBIP, SLC35A5, TADA3, GSK3B,
SRRT, RTN4IP1, EIF3I, CTNNBIP1, TRAPPC10, TMEM198, MRM3, VPS26A, LCA5L, HCRTR1, ACBD5, PRR14L, DFFA, MRPL40, PEDS1, TCHP, EFCAB6, IPO13, SMAD5, SRSF1, HECTD3, ARL5A, GMPR2, ATG9B, XBP1,
CTXN1, FGFRL1, FBRSL1, TRIM26, PRR18, TONSL, TGS1, ZNF789, FBXW9, RAB30, ZNF487, MED31, IPO8, KCNK12, SKIL, CDH24, RHPN1, PGPEP1, SLC66A3, FUCA2, SHLD3, TOMM70, SCRN2, GDF1, SH2D4B,
CARD8, SLC30A1, STON2, PPIB, MSX1, ENO1, PCBP4, TBP, TRAPPC3, SH3BGR, APMAP, LRP11, THAP8, SIPA1, NME6, PPARGC1B, RFC5, PI4KB, CNOT1, RAB11FIP3, PDGFA, TOR1AIP2, TCAIM, ATP8B3, ZFPM1,
RALBP1, SAT1, RNF139, CPSF4, DYNLT2B, B3GAT3, UMPS, LRRC40, LEPROT, IZUMO4, NHERF2, TMEM86A, ZBTB49, PPP1R16B, ZNF133, ZNF483, GNPAT, SFSWAP, PTH2, TPGS1, NCBP3, TNFRSF21, ERCC3, CHURC1, CCNF,
ELOVL5, RASA1, IRF2BP2, TIPIN, TDP1, FZR1, RPS7, TARBP2, NMU, RALGDS, JMJD4, SLC44A1, ZNF582, SPCS3, LRRC2, TPRA1, DIAPH1, USP2, EHD1, DAO, ANKRD37, PRRG2, ETV3, RAP1GDS1, CAND2,
ARHGDIA, USP21, DYNC2I2, PGBD4, DPF2, CCDC163, GYG1, KLHDC4, PGLS, NANP, ANKRD17, PIGH, RARS1, TUBA1B, FCGR2A, MAP4K3, PFN4, FEN1, ADGRG3, SIRT7, ZBTB7B, TUBB2A, MAN2B1, H2BC5, VPS36,
RBM19, TMEM11, UTP15, NRN1L, SLC7A7, ATP6V1G2, ALOX12, BCKDK, PPP1R15B, CNOT9, EREG, PSTPIP2, TAF1, RPA2, ILF3, SMARCD2, SEC23IP, FBXL17, SLC5A2, HSPB1, VWA7, C19orf44, WDR33, TRUB2, UGDH,
NOTCH1, SRP72, POLRMT, ABHD8, NFIX, CEP57L1, SEPTIN9, RCL1, MIF, VRK3, DPH7, POP1, ATG4C, COX15, LRRCC1, TSPAN17, FBXW2, SBNO2, AIFM1, PDIK1L, MAP2K1, REXO1, NEDD8-MDP1, UBE2E3, PPP2CA,
SPMIP8, RPRD2, ZNF585A, ZNF786, HSPE1, MGAT1, ACVR2B, SPATA21, ASB6, ZG16, BRD9, SETMAR, COL23A1, ARFRP1, CDC20, MKLN1, PIAS1, IL5RA, CENPX, RAD54L, PEX1, TUBG1, KCNH2, ATL3, THBS4,
RLF, MTFR1, TMBIM1, GPATCH11, MRPS14, KCTD9, SGF29, USPL1, ASXL1, ZFP69B, BCAP29, TEFM, DCTN4, HLF, HNRNPA3, LEPR, ZNF644, LPXN, KARS1, DHX57, ZFAND6, C1QC, COMMD8, ZNF778, PEX3,
ERH, NOL3, KCNK6, TM9SF4, RXRB, EHD3, RPLP2, ZNF563, CPNE1, ZSCAN12, TIGD1, TBC1D17, TAS2R14, GALNS, FKBP2, TMPRSS9, POFUT4, IFITM3, ZNF609, ANXA2R, SLC25A40, ACAD8, MAP3K12, CLNS1A, LIG1,
MRPS16, FANCG, ANO9, AP3M2, RNFT1, PPP1CB, ELOVL3, IQCH, CDC42EP4, CHST10, ENOPH1, URGCP, C11orf21, MANBA, CHKA, ACTB, MMACHC, ATAD3A, C9orf40, ZNF74, INTS4, BRPF1, B3GNT2, PXT1, ZFP30,
TOLLIP, C4orf33, CCDC24, CCDC88A, CLTC, IL1R1, NGRN, HCFC1, RECQL4, NICOL1, STX18, TMED9, FAM53A, ARHGAP9, C11orf98, PRTN3, MRPL48, ELAVL3, C5orf15, SMURF1, ALG8, LCMT2, LONP1, GALM, GINS4,
TNKS2, MYH10, STING1, TUT7, EEF1G, TRIM4, PUS7L, MRPL36, IMP3, MELK, PIGL, EML2, EPHB6, ODAD1, SLC25A4, GP1BB, HCFC2, INKA1, HOXC9, MDN1, OSBPL5, PRCC, DESI1, NCLN, EHD2,
OR2AT4, DNAJB11, WASL, UTP18, APTX, XXYLT1, PLXDC1, MLH1, POMGNT2, ZC3H6, H2AC20, NOP16, GPR146, CCNB1, LCN2, RWDD1, GTF2F1, E4F1, CLCF1, C1orf232, CDK5R1, FBLN2, CPSF1, PPP1R3F, KCNK15,
CHMP5, TMEM9B, CAPZA1, APC, TMC6, SMIM3, HROB, GNG3, EIF4EBP1, NUP37, NHP2, AQP3, CBX4, POMP, TRIAP1, MYL11, ZNF230, SAXO6, TMEM263, EMID1, CDKN1C, SLC35A4, SRSF10, PPM1G, NUP58,
RAD23A, GPN3, BCL7C, POLR1E, CCDC188, CYP2U1, TRMT13, CENPO, SRP68, C16orf46, PIDD1, TMEM217, UTP11, ZNF594, CENATAC, CDC34, FAM89B, XPO6, IGF2R, NUP43, IL6R, MBTPS1, CHP1, PLCB3, TMEM140,
OGFOD1, NAA40, GXYLT1, HOXB9, WAC, MIOS, PTPN22, GNA13, RAB11B, SPOCD1, CLPTM1L, EPS8L3, FAM114A2, PITX1, PLCL1, CPAP, PRXL2B, SLC16A6, MPI, MAIP1, RUFY2, SNX33, GDF5, RAB3D, SIRAL1,
COL21A1, FOXA3, ELP2, SPDYC, KCTD3, UBAC2, SLC35B2, ZNF319, GPBP1L1, ITSN2, RBM38, CCDC8, ABT1, CEBPG, P3H1, TPH2, PTPN1, SH3BGRL2, ZFP90, GNL3L, SIDT2, PCGF3, EIF3A, TCP1, AP3M1,
CASKIN2, CFAP119, HINFP, CUX1, DHDDS, ZNF12, PTPDC1, MYCL, TBATA, COA7, MGRN1, OR5BS1, RB1, NOL7, SPSB1, UQCC6, PAGR1, ACTR2, COX7C, GHRL, PTOV1, SBF1, ZNF467, MAP1B, RIDA,
BAZ1B, ETNK1, ATM, OTUD4, ZBED4, LAMP1, ZNF781, PTMA, XPOT, KANK3, DOLPP1, BNIP2, PBX3, GSS, C22orf23, SNAPC5, EXD3, ZNF514, CCDC137, SMIM22, DCUN1D5, STK38, RBBP4, RTCA, FBLL1,
IQCC, VTI1B, LYSMD3, LYAR, CCDC136, TCP11L1, UBQLN4, DENND2A, ATP6V1H, PARP1, RTTN, ATP5F1E, PPIP5K2, ALDH16A1, WDR89, UBALD1, RREB1, LDLR, MRPL49, PARPBP, CFAP97D1, POLR1A, ZNF628, UGCG, ITPR1,
ATAD2B, ANKMY1, TAOK3, TSGA10, DOLK, DDX20, SRCAP, PPP1R14B, MEI1, GRK4, ITGB1BP1, COPS9, HNRNPH1, FBXO44, DNAL1, GDF15, IFFO2, SLC26A11, PIAS4, NRIP3, MYC, SH2D7, NRBF2, ULK3, PLAGL2,
GMNN, GGNBP2, NOP9, RAF1, FBXO4, NUFIP1, TRIM33, POLR3C, YTHDF3, PLCG2, PLIN1, RIN3, NR4A3, AKAP11, ESPL1, STARD7, MAFA, EPB41L5, TSC22D2, HEATR5A, SLC25A44, ACOT13, CNOT2, FHDC1, SHANK1,
UNC119B, C21orf91, SFXN4, PSMC3IP, NDUFV3, HDAC6, NELFE, UBTD1, FANCA, LAGE3, LRRC10B, ZNF706, POLA2, GUK1, TRAPPC9, GOSR2, TRIP6, FAM78A, BARHL1, BDP1, NHSL1, HSPE1-MOB4, PPP4R3A, CD3D, IER3,
C15orf61, RPS15, EIF2D, G3BP1, EMD, ENKUR, LSM14A, DZIP3, CANT1, ANKRD23, PEAK1, VCF2, ABHD15, PCNX3, SEC22B, CIC, CDCA8, DYNC2I1, CSF1, CSNK2A1, ZFYVE16, RPL22, CFAP99, SLC25A51, SNF8,
NUDT8, DHCR24, MYG1, COX16, MYO1G, UCKL1, NEDD1, DDX54, OIP5, NDUFB7, TRMO, CYB561A3, RNASEK, CCDC71L, NOM1, ANKRD13C, THAP9, TMEM250, PCLAF, MMP11, NME2, PIGB, PKM, SCYL3, RCCD1,
TOP3A, NT5C3A, MBTPS2, BCAS4, ZSWIM3, BLTP3A, MIF4GD, GAK, KCMF1, UBE2Q1, CDIN1, ANAPC15, VPS4A, CC2D1A, ARIH2OS, MRPS6, RPGRIP1L, WEE1, PPM1E, RALA, TRMT1, POLR2B, UBE2D4, VRTN, NDFIP2,
GLIS2, MIER2, ICAM4, UBQLN1, POLR1B, NIBAN1, DRAXIN, ANKRD65, ZNF8, COQ8B, DNAJA1, RNF227, RASGRP2, NOLC1, HIP1, FZD8, ELAVL1, RTN4R, FBXL9P, IFT70A, ABHD1, OXTR, ZNF331, ZNRD2, CCDC86,
MMADHC, POU6F1, MXD4, PPARD, TXNDC12, NFU1, SURF6, PDK4, POLK, YBEY, MIMS1, SKP1, MAP4, SLC12A2, NCSTN, RPP21, CTDP1, SLC4A1, MACROD1, CDK5RAP1, ZMPSTE24, LRR1, PIK3CB, SSRP1, LACTB,
ZNF850, NDUFA13, SRSF9, SLC41A1, SYNGAP1, ZNF771, PDZD2, UBE2S, PRMT3, RSRC1, KLC2, TMEM205, DNAJC17, ELOVL1, ZNF311, CMPK1, DLST, UBAC1, RBBP7, VDAC2, ADAM8, MAGOH, SRSF5, BBLN, ZNF655,
RUSC2, ZBTB43, ELOVL7, COA6, MIB1, GIPC1, ZFAND3, CCT6A, SYVN1, CTCF, ANKHD1-EIF4EBP3, OXA1L, CCAR2, NPM1, ATXN1L, COQ10A, ARRDC2, SPECC1, CNPY2, DFFB, WDR3, PSMA1, AKIP1, PIM3, CFAP61,
TMEM186, PHYH, ADK, TMEM51, CSE1L, MIPOL1, IGHMBP2, CISH, TPT1, BCAR3, HS1BP3, ZNF526, BZW2, NR1D1, ZNF510, SUMF1, ZFP36L1, NMT1, FAM24B, TMEM147, PSRC1, MAP3K6, P2RX3, MRPS18B, RFC4,
DTX3L, BRWD1, NACC1, NPHP4, CLYBL, RPL13, HK1, ALG6, TNIK, PMS2, CMTM3, LSG1, CNBP, CORO2A, NFE2L2, CEACAM19, KIAA1191, SPTSSA, SSBP2, GAB3, RAN, MRAP2, CAPRIN1, FBXO5, ZNF398,
ASIC1, SPESP1, FIMP1, FDPS, CCDC57, RADIL, TTLL4, KLHL32, POFUT3, ARL8B, TLR1, EMC1, HPN, CFAP299, TEAD1, MARCHF7, ANKRD11, SELENOK, MOCOS, CTSC, DBI, SPSB2, ABCC1, RPL5, NDUFS8,
FBXO42, SNAP23, GUF1, VPS29, TTC21B, HERC1, SEM1, COPG1, MERTK, SAMM50, GCLM, DYRK3, HSF4, SPAG5, CILK1, GCN1, SCN9A, AHNAK, MTMR9, TTC32, BCL6, NPRL2, GLYR1, FBXO31, SLC25A39,
VPS54, LIN9, MCM5, DNASE1L1, PHAF1, PQBP1, MROH8, SYNJ1, NOP10, NUDT5, UPF2, MCRS1, NT5C2, HES7, ZNF517, PSMG4, TRA2B, DENND2B, PDCD2, ADGRF3, C17orf75, CSNK1G3, DCP1A, AGO4, ALDH4A1,
TK2, LEMD1, PITHD1, BCAP31, RPS28, IGLV3-10, PTGFRN, NALF1, C12orf43, CEP85, CSK, PXK, AHSA1, FZD3, MYDGF, INTS2, DUSP18, ERN1, SSC5D, R3HCC1L, CDK13, HLA-DMA, SEC13, ACACA, RNF187,
PHRF1, CEP20, CCDC102A, TEN1, SYN1, SCPEP1, UBA6, KICS2, LRPAP1, CHMP2A, MRPL4, MACC1, COX20, FAM234A, TRIP4, ATP8B4, SPG11, TAS1R1, RC3H1, TMOD3, ANKS6, TBX6, INO80B-WBP1, USF2, B4GALNT1,
ABHD17B, SLC17A5, CCT5, MYL5, KAZALD1, CZIB, CLK2, RPS6KA4, NCOA5, CUL2, CARNMT1, WBP4, SPTAN1, SZT2, BCL3, FAM124B, TNFRSF10A, SSMEM1, TSR3, SCAMP4, HRC, FOXO6, ANP32B, PA2G4, IGF1R,
YEATS4, DBNL, GNB4, ODC1, KLHDC1, RNF115, SENP7, RSAD1, HSPA1A, THAP5, TTC9C, RBM10, CYP39A1, PRR14, NCBP2AS2, CCDC78, AXDND1, SNAPC2, TMEM38A, FAM168A, FAM219B, ARID4A, RPTOR, CAPNS1, ACTL6B,
IWS1, KHDC4, PYGB, FXYD5, INTS14, TMEM120B, RNF2, GTF2H4, PIP4P1, MED21, PEDS1-UBE2V1, EPHX1, ESRRA, PJA2, ENTPD4, CC2D1B, FOSL2, STXBP3, RCAN1, IFI27L1, MKRN3, FSCN1, ING1, DMAP1, POLDIP2,
DONSON, PRRC2C, RAD51C, CLIP1, KIAA1586, ARL4A, DSG2, ANAPC5, MAPT, CCDC66, KPNA5, PRKCE, DAZAP1, NARF, PPP2R5B, FMC1, S100A11, METTL21A, PPP1R27, UBE3A, SYPL1, KLHL24, CSRNP2, MBD5, SFT2D1,
ANKS3, MORN2, RRP1, CHPT1, PAFAH1B2, NELFA, GPS2, TUBGCP5, SDF4, FAM161A, UBE2W, FANCI, XPO1, ZNF747, SPRY4, EXO1, SDC3, MUC1, SH2D2A, SLC25A19, DESI2, IMPDH2, SUMO2, TRIM52, SEC14L4,
H3-3A, SCAMP5, SMYD3, RPS17, METTL8, BRME1, CCNYL1, RNF225, SPIRE2, FASTKD5, ATP9B, ENPP3, CPN2, METTL23, C1QTNF5, ADCK2, TREX1, KIAA1328, VAMP3, IRF2BP1, MBD3, TMIGD2, ALDH2, KLHL6, RAB7A,
DSC2, ANKRD13D, JSRP1, CIB1, MYPOP, ADGRA2, CBX8, COL6A2, PPIH, FGF18, OBSL1, RHBDD3, GAR1, ZNF320, ARID1A, TIGD4, SERTAD2, FUZ, B3GALT6, CRBN, CCPG1, TRAJ6, RABGAP1L, MZT2A, STARD5,
AREG, CLCN6, TMEM41A, ZBTB25, DISP2, BUD31, MCAM, ANKRD33, SUPT5H, DOCK11, SELPLG, TCTA, EVA1C, TXNL4B, LRRC71, CDC25C, SOS1, TSEN15, YWHAH, NAPA, SLC25A22, TP53INP2, BRF2, EIF2A, C1orf74,
RNF5, RNASEH1, CETN3, ABCB6, FOXL2NB, ADORA3, CYP20A1, DSCR4, EFCAB7, COQ7, PTPRCAP, ZCCHC24, BIRC2, ST3GAL2, DEDD2, PCF11, IZUMO1, CTNNA1, CFAP144, SEC16A, MIEF2, HCN3, ARFGAP1, ELOC, RAB3GAP2,
FHL2, WDFY2, GAB2, PXMP2, CD276, OGDHL, WDSUB1, LRRC61, CENPS, CTTNBP2NL, FBRS, MGST3, ATP13A4, IL18RAP, GATC, SLC6A13, STX7, PGGT1B, BLOC1S5, POLL, CCL27, DNAI4, ZSCAN10, CNIH4, APOA2,
PI4KA, SLC10A3, CAP1, OCIAD2, GSTZ1, PITPNA, ZFP14, PRDM10, RGS9, TRAF3, WDR43, TLCD1, HS3ST3A1, PRDX2, DHX34, TOMM20, PIK3R1, ZNF579, BMF, C8orf88, AATF, GNL1, PURB, RAP2A, CASP2,
GRHL1, FAHD1, MED14, BCL7B, FOXRED2, C22orf39, YTHDF2, BCR, PATL1, NFS1, FLVCR1, CHAT, UBXN10, ZZEF1, CENPL, ETAA1, TRA2A, FAM219A, SPEN, KLHL20, HIPK1, CAMK2G, VWDE, ZNF775, DCAF4,
IL4I1, PROSER3, MRPS35, IFT140, KLK13, LAMTOR2, HECTD1, CALM1, ST3GAL1, RPL35, CAPN14, BCL2L1, ACTR3C, LIMS1, TTLL1, ZNF805, TLE5, GPSM1, RPS5, APLP2, CAPZB, JPT2, PIGO, ZSCAN22, UBAP2,
MATN1, PNPLA8, IL10RA, RFK, UROD, CFAP410, TOP3B, ECSIT, WSCD2, DIS3L2, PRSS36, VPS26B, BABAM1, KAT2A, TMEM230, MAVS, GALNT1, ZNF570, SLX9, PKIG, OPRL1, ABCF2, ERAP1, POGK, NKIRAS2,
BLVRB, PBX2, RO60, ZCCHC7, CAMTA1, ZFP1, SMIM10L1, C3orf80, TWF2, REEP2, DENND1A, BUD23, LUC7L, BEST1, COPS7B, SERBP1, VMA12, RANBP10, CDC25B, CCSAP, HMGN2, TADA1, PPIL1, SND1, ENTPD7,
GPLD1, ZNF576, NVL, XYLB, PPM1D, ZNF692, RAG1, CLEC11A, WIPF2, GCAT, KPNA3, TMEM135, MICALL2, ETFDH, PPP4R1, TCAP, PPP1R13L, CYP2R1, ASPSCR1, PCIF1, APOE, POLD3, TOMM5, LRRC14B, ATXN2,
SRGAP1, C2CD3, COL16A1, SPINDOC, NRARP, ANKRD7, DHX35, EIF3G, GAA, ZKSCAN5, ASIC4, ADO, MRPL27, LIG3, ALDOC, UPF3A, GOLGA5, TGIF2-RAB5IF, NKTR, TMEM272, NAGLU, TMEM150A, MEPCE, GALE, TRIM32,
RIPK2, USP37, ZNF593, ENGASE, PHPT1, KIF9, SLC3A2, STX16, CLHC1, PARL, FOSB, TIAL1, ADSL, CCDC142, PPIL2, MIEN1, INKA2, THEM6, SRP19, ZSCAN25, NPDC1, DCLRE1C, CLINT1, GRPEL1, SLC17A7,
MST1R, ZNF507, DPY19L4, TAF13, CD55, CHCHD1, EIF4G2, REPS1, POLR2A, TIMM44, TXNDC2, PRKAR2B, SHPK, ZNF670-ZNF695, BAG6, TRMT2A, CUL1, CD164, FOXK2, PFN1, N4BP3, RIOK1, RGS12, MAZ, CLN3,
PRADC1, ENDOG, PPP6R2, MTFR2, NNT, ELAC1, ZNF862, NINJ1, SUPT3H, PRXL2A, LEPROTL1, GPHN, ATP1A1, MELTF, RUNX1, TTC31, CAPN7, SDSL, ZNF607, WDR6, SF3B6, SMYD5, PRF1, PHYKPL, SCAMP1,
CRYBG1, GPC2, PBRM1, IP6K1, ZBTB5, BTRC, ATG16L2, AIG1, MTCH1, NAPRT, CCM2, RAMAC, EXOSC1, YKT6, SLC26A6, RTN4RL2, STAMBP, EMC8, FARSA, URB1, EXT2, LRRC59, DOP1B, KRT8, GATA2,
MED29, TNRC6C, FOXH1, CPQ, NCK1, RFLNA, ZNF316, TMEM65, PIGBOS1, METTL22, ARMH3, PARD6A, NCAPH, ATP2A2, TBC1D10A, LIPT1, FBXO17, EIF2AK4, SLC25A6, ZNF511, ADCYAP1, ARF6, MTCH2, TMEM200B, ACP6,
TMEM187, GTF2A1, SZRD1, RAB31, CCNG1, DLX2, RRAGA, DERL2, RNF113A, ZDHHC7, LMO2, CSF1R, ESF1, VGF, SNX30, POLR2D, DTWD1, REDIC1, STMN3, GPR158, ITPRIPL1, CCT8, PSMC4, GPR108, NDST2,
FLT3LG, ARPC5, CDK8, MAX, PLA2G15, ZBTB35, PDXK, H2BC4, SLC10A7, AIDA, DOCK4, TTLL12, PLEK, ZFYVE28, TTLL6, ZNF554, ZNF740, SLC49A4, ELL3, GLB1L, SETDB1, ATP6V0A2, ROMO1, RNASET2, SAMD10,
MAPK12, CRKL, HTD2, TNFAIP3, SMCHD1, MANF, B3GALT4, CLSPN, STK36, BET1, CRTAP, CYP4V2, CEBPZ, HIRA, HDAC5, PHF12, PIM1, SFTA2, MIB2, DSN1, RSPH3, STAT1, NUP155, BRSK1, LYN,
PLA2G12A, BLOC1S2, CWC25, COCH, SLC6A6, DNAAF2, SOX12, SNAPIN, TTC9B, ZBTB22, MAP3K11, NOPCHAP1, TIRAP, PLS1, IKZF3, LAMTOR1, EZH1, GGT7, MATCAP1, STAM2, PRMT6, MTBP, ATXN7L3B, TYMS, ATP1A3,
CIP2A, IPMK, HSCB, ALS2CL, DNAAF8, GET4, ZNRF3, CCDC121, LLGL2, FAM241B, SENP1, OVCA2, TTYH3, CA6, RPUSD1, TP53BP2, SNRPC, TRMT61B, WHR1, HOMEZ, HMGA1, NBPF1, EIF4ENIF1, JMY, ZNF518A,
YDJC, PRH1, MIX23, SPG7, PFKFB3, FKBP5, CLK1, DLG5, ING5, ZNF460, TTF2, MPLKIP, ECHDC2, TMEM273, EPOP, ZNF266, KDM2B, ZNF696, RNFT2, FRA10AC1, PKMYT1, TARS2, DOT1L, DLL1, ZNF648,
ZNF268, YOD1, MNX1, SLC30A6, TSNAX-DISC1, GFER, SLC22A5, WASF2, PRAME, PRR3, POLR2G, GDAP2, USP31, TBL3, PTAR1, SMIM1, TRMT11, FOSL1, SPRYD4, CCDC39, SEC61B, PCYOX1L, CENPBD1P, ALDH5A1, MED19,
RSRC2, MRPS11, ZBTB21, BCLAF1, IMPACT, ARMC7, SEC61G, SLK, CCDC87, VDAC3, PEMT, GOLGA4, AURKA, RNF14, POC1A, ZFYVE21, SKIC2, C16orf86, PRR13, ERVFRD-1, PIGP, TMEM168, RHOC, RFX7, TET1,
CD300A, KLHL5, ANKRD50, JKAMP, HASPIN, CRIPT, MAPKAPK2, DNAAF10, EZH2, TRMT2B, TRMT61A, SLC5A5, IDH2, SPI1, TTC33, FADS2, POLR1D, UROS, SCMH1, INPP5A, TRAPPC13, RPL18, KCNC4, ODR4, UBE2L6,
ABHD14A-ACY1, AK1, ZNF764, GMEB2, NAA25, CTPS1, PSMD9, CNGA4, ING2, MRPS30, ZFTA, BICDL1, PIERCE2, CSNK1E, RNF32, SRP14, CCDC9B, PLEKHF1, POMT1, ACOT11, HSP90AB1, TIMM8B, CENPU, MTRFR, ULBP1,
NUDT6, UBXN2A, TOR4A, UQCC1, C15orf40, UBE4A, TNRC18, POLR1G, RPL21, IK, FSIP1, FEM1B, CLIC1, EME2
